GO term: desmosome
Species: Rattus norvegicus
Database: Gene Ontology annotations
Description: A cell-cell junction in which: on the cytoplasmic surface of each interacting plasma membrane is a dense plaque composed of a mixture of intracellular anchor proteins; a bundle of keratin intermediate filaments is attached to the surface of each plaque; transmembrane adhesion proteins of the cadherin family bind to the plaques and interact through their extracellular domains to hold the adjacent membranes together by a Ca2+-dependent mechanism.
Identifier: GO:0030057
Synonyms: macula adherens; spot desmosome
Parent terms: is a cell-cell junction
Child terms with annotated genes: outer dense plaque of desmosome (1); inner dense plaque of desmosome (1)
Aspect: cellular component
Evidence codes: IBA biological aspect of ancestor; IDA direct assay; IEA electronic annotation; ISO sequence orthology; ISS sequence or structural similarity

Genes annotated directly (11):
- Dsg4 (desmoglein 4): is active in, IBA | located in, ISS; IEA; ISO
- Pkp2 (plakophilin 2): located in, IDA PMID:21617128; IEA; ISO
- Klhl24 (kelch-like family member 24): located in, ISS; IEA; ISO
- Ppl (periplakin): located in, IEA
- Cdh1 (cadherin 1): located in, ISS; IEA; ISO
- Jup (junction plakoglobin): located in, IDA PMID:11125272; IDA PMID:16406610; IDA PMID:21617128; IDA PMID:26858265; 2 more
- Dsg3 (desmoglein 3): is active in, IBA | located in, IEA
- Cdh2 (cadherin 2): located in, IDA PMID:21617128; ISS; IEA; ISO
- Evpl (envoplakin): located in, IEA
- Dsp (desmoplakin): located in, IDA PMID:11125272; IDA PMID:16406610; IEA; ISO
- AABR07034767.1: located in, IEA

Genes annotated directly: located in, IEA; ISO (9):
- Pkp4 (plakophilin 4)
- Perp (p53 apoptosis effector related to PMP22)
- Jam3 (junctional adhesion molecule 3)
- Pkp1 (plakophilin 1)
- Pof1b (POF1B, actin binding protein)
- Kazn (kazrin, periplakin interacting protein)
- Cdsn (corneodesmosin)
- Pkp3 (plakophilin 3)
- Pnn (pinin, desmosome associated protein)

Genes annotated directly: located in, ISO (4):
B4galt1, Nin, Tchp, Uba1

Genes annotated directly: is active in, IBA | located in, IEA; ISO (5):
- Dsc1 (desmocollin 1)
- Dsc2 (desmocollin 2)
- Dsc3 (desmocollin 3)
- Dsg1 (desmoglein 1)
- Dsg2 (desmoglein 2)

Shown not to apply (1):
- Krt80 (keratin 80): located in, ISO

Further genes annotated to more specific terms (1):
Vcl
